GO0001894 tissue homeostasis
Rattus norvegicus, miEAA, miRWalk GO mature

microRNAs (2):
rno-miR-124-3p, rno-miR-29b-3p
